Organism: Danio rerio
Source: Gene Ontology annotations
Aspect: biological process
Evidence codes: IEA electronic annotation; IMP mutant phenotype

Genes annotated directly (2):
- adgrg1 (adhesion G protein-coupled receptor G1): involved in, IMP PMID:25607772; IMP PMID:29367382
- adgrl3.1 (adhesion G protein-coupled receptor L3.1): involved in, IEA

GO term: Rho-activating G protein-coupled receptor signaling pathway
A G protein-coupled receptor signaling pathway in which the signal is transmitted via the activation of Rho activity. Rho is a family of small (~21 kDa) signaling G proteins that include RhoA, Cdc42, and Rac1.
Identifier: GO:0160221
Parent terms: is a G protein-coupled receptor signaling pathway
